Organism: Nakaseomyces glabratus CBS 138
Source: Gene Ontology annotations
Aspect: biological process
Evidence codes: IEA electronic annotation

Genes annotated directly: acts upstream of or within, IEA (4):
ATP2, VMA2, VMA1, ATP1

Further genes annotated to more specific terms (13):
- ATP16 (F1F0 ATP synthase subunit delta)
- ATP6
- ATP8
- ATP9
- CAGL0E05610g
- CAGL0I05698g
- CAGL0K01705g
- CAGL0K11297g
- FBA1 (fructose-bisphosphate aldolase FBA1)
- GLK1
- GND1 (phosphogluconate dehydrogenase (decarboxylating) GND1)
- PGI1 (glucose-6-phosphate isomerase)
- TPI1 (triose-phosphate isomerase TPI1)

GO term: ATP metabolic process
The chemical reactions and pathways involving ATP, adenosine triphosphate, a universally important coenzyme and enzyme regulator.
Identifier: GO:0046034
Synonyms: ATP metabolism
Parent terms: is a nucleoside triphosphate metabolic process; is a purine ribonucleotide metabolic process; is a purine ribonucleoside triphosphate metabolic process
Child terms with annotated genes: glycolytic process (9); ATP biosynthetic process (5)
